Organism: Homo sapiens
Source: Human Protein Atlas

Genes (170):
- AARD: (cell type enhanced, 59.9 nCPM)
- ADM5: (cell type enhanced, 8.4 nCPM)
- ADORA1: (cell type enhanced, 19.9 nCPM)
- AK5: (cell type enhanced, 204.7 nCPM)
- ALDH1A3: (cell type enhanced, 204.5 nCPM)
- APCDD1L: (cell type enhanced, 34.2 nCPM)
- APOBEC3B: (cell type enhanced, 2.8 nCPM)
- ARHGAP29: (cell type enhanced, 307.8 nCPM)
- ARID5A: (cell type enhanced, 208.7 nCPM)
- ARSH: (cell type enhanced, 1.4 nCPM)
- ATF3: (cell type enhanced, 1394.6 nCPM)
- BAMBI: (cell type enhanced, 185.0 nCPM)
- BARX2: (cell type enhanced, 222.5 nCPM)
- BBC3: (cell type enhanced, 93.6 nCPM)
- BBOX1: (cell type enhanced, 72.8 nCPM)
- BCL3: (cell type enhanced, 131.1 nCPM)
- C5orf46: (cell type enhanced, 43.9 nCPM)
- CALML5: (cell type enhanced, 204.4 nCPM)
- CCL28: (cell type enhanced, 533.6 nCPM)
- CCN1 (cellular communication network factor 1): (cell type enhanced, 713.4 nCPM)
- CDC42EP1: (cell type enhanced, 143.2 nCPM)
- CHI3L1: (cell type enhanced, 127.5 nCPM)
- CITED4: (cell type enhanced, 350.3 nCPM)
- CLCF1: (cell type enhanced, 36.0 nCPM)
- CLDN3 (claudin 3): (cell type enhanced, 680.6 nCPM)
- CLDN4: (cell type enhanced, 2532.4 nCPM)
- CLDN7: (cell type enhanced, 37.4 nCPM)
- CLDN8: (cell type enhanced, 57.1 nCPM)
- CMTM7: (cell type enhanced, 202.5 nCPM)
- CRACR2B: (cell type enhanced, 183.5 nCPM)
- CRYBB2: (cell type enhanced, 4.5 nCPM)
- CSRNP1: (cell type enhanced, 202.3 nCPM)
- CX3CL1: (cell type enhanced, 132.7 nCPM)
- CXCL2: (cell type enhanced, 1912.1 nCPM)
- CYP27B1: (cell type enhanced, 4.0 nCPM)
- CYYR1 (cysteine and tyrosine rich 1): (cell type enhanced, 60.1 nCPM)
- DDAH2: (cell type enhanced, 100.6 nCPM)
- DLX2: (cell type enhanced, 3.0 nCPM)
- DUSP2 (dual specificity phosphatase 2): (cell type enhanced, 224.0 nCPM)
- EDN1: (cell type enhanced, 252.1 nCPM)
- EFNA3: (cell type enhanced, 33.3 nCPM)
- EGR2 (early growth response 2): (cell type enhanced, 115.5 nCPM)
- EGR3: (cell type enhanced, 211.9 nCPM)
- EGR4: (cell type enhanced, 25.3 nCPM)
- ELOVL3: (cell type enhanced, 2.7 nCPM)
- EN1: (cell type enhanced, 10.2 nCPM)
- ENSG00000268643: (cell type enhanced, 8.3 nCPM)
- ENSG00000284969: (cell type enhanced, 5.8 nCPM)
- EPHB3: (cell type enhanced, 63.1 nCPM)
- ETV3L: (cell type enhanced, 2.4 nCPM)
- FOSB: (cell type enhanced, 2187.2 nCPM)
- FZD1 (frizzled class receptor 1): (cell type enhanced, 31.9 nCPM)
- FZD7: (cell type enhanced, 59.8 nCPM)
- GABRP: (cell type enhanced, 360.7 nCPM)
- GBP2: (cell type enhanced, 212.7 nCPM)
- GJC3: (cell type enhanced, 51.9 nCPM)
- GLYATL2: (cell type enhanced, 78.2 nCPM)
- H2AX: (cell type enhanced, 139.8 nCPM)
- HES7 (hes family bHLH transcription factor 7): (cell type enhanced, 3.9 nCPM)
- ID4: (cell type enhanced, 501.4 nCPM)
- IER5 (immediate early response 5): (cell type enhanced, 204.8 nCPM)
- IL19: (cell type enhanced, 11.4 nCPM)
- IL22RA2: (cell type enhanced, 5.6 nCPM)
- IL34: (cell type enhanced, 77.1 nCPM)
- INHBB: (cell type enhanced, 30.2 nCPM)
- IRX1: (cell type enhanced, 64.0 nCPM)
- IRX3: (cell type enhanced, 128.1 nCPM)
- IRX5: (cell type enhanced, 36.8 nCPM)
- KCNN4: (cell type enhanced, 106.7 nCPM)
- KCNS1: (cell type enhanced, 1.1 nCPM)
- KCTD14: (cell type enhanced, 13.9 nCPM)
- KIT: (cell type enhanced, 230.0 nCPM)
- KLF4 (KLF transcription factor 4): (cell type enhanced, 465.6 nCPM)
- KLHL21: (cell type enhanced, 103.0 nCPM)
- KLK5: (cell type enhanced, 153.3 nCPM)
- KLK8: (cell type enhanced, 23.6 nCPM)
- KRT15: (cell type enhanced, 1528.1 nCPM)
- KRT80: (cell type enhanced, 46.3 nCPM)
- KRT81 (keratin 81): (cell type enhanced, 196.6 nCPM)
- KRT83: (cell type enhanced, 1.2 nCPM)
- KRT86: (cell type enhanced, 45.2 nCPM)
- KRTCAP3: (cell type enhanced, 133.2 nCPM)
- LAG3: (cell type enhanced, 24.5 nCPM)
- LIF: (cell type enhanced, 189.2 nCPM)
- LMTK3: (cell type enhanced, 84.6 nCPM)
- LMX1B: (cell type enhanced, 19.0 nCPM)
- LRRC26: (cell type enhanced, 116.5 nCPM)
- LRRC8E: (cell type enhanced, 13.6 nCPM)
- MAFF: (cell type enhanced, 472.2 nCPM)
- MARCKSL1: (cell type enhanced, 628.3 nCPM)
- MATN4: (cell type enhanced, 4.6 nCPM)
- MELTF: (cell type enhanced, 55.6 nCPM)
- MESP1: (cell type enhanced, 100.0 nCPM)
- MESP2: (cell type enhanced, 8.4 nCPM)
- MEX3A: (cell type enhanced, 29.7 nCPM)
- MFGE8: (cell type enhanced, 484.1 nCPM)
- MGP (matrix Gla protein): (cell type enhanced, 17168.2 nCPM)
- MIA: (group enriched, 138.9 nCPM)
- MYC: (cell type enhanced, 398.2 nCPM)
- NANOS1: (cell type enhanced, 10.6 nCPM)
- NDRG2: (cell type enhanced, 532.1 nCPM)
- NFE2L3: (cell type enhanced, 236.4 nCPM)
- NKX1-2 (NK1 homeobox 2): (cell type enhanced, 1.1 nCPM)
- NR4A1 (nuclear receptor subfamily 4 group A member 1): (cell type enhanced, 820.7 nCPM)
- OBP2B: (cell type enhanced, 13.5 nCPM)
- OVOL1: (cell type enhanced, 143.1 nCPM)
- PLK2 (polo like kinase 2): (cell type enhanced, 163.6 nCPM)
- PLPP2: (cell type enhanced, 226.9 nCPM)
- PPP1R1B: (cell type enhanced, 153.2 nCPM)
- PRKCG: (cell type enhanced, 39.3 nCPM)
- PTCHD1: (cell type enhanced, 48.6 nCPM)
- PTN: (cell type enhanced, 1817.3 nCPM)
- PYDC1: (cell type enhanced, 1.5 nCPM)
- RASD2: (cell type enhanced, 7.5 nCPM)
- RASL10A: (cell type enhanced, 39.4 nCPM)
- RCAN1: (cell type enhanced, 46.2 nCPM)
- RGCC: (cell type enhanced, 542.6 nCPM)
- RGS2: (cell type enhanced, 747.6 nCPM)
- RHOV: (cell type enhanced, 161.0 nCPM)
- RPL12 (ribosomal protein L12): (cell type enhanced, 8579.3 nCPM)
- RPL3: (cell type enhanced, 10257.5 nCPM)
- RPL39: (cell type enhanced, 2032.9 nCPM)
- RPL41: (cell type enhanced, 3279.3 nCPM)
- RPS18: (cell type enhanced, 17196.4 nCPM)
- RPS28: (cell type enhanced, 7410.0 nCPM)
- RPS4X: (cell type enhanced, 10089.1 nCPM)
- RPS9: (cell type enhanced, 4912.5 nCPM)
- RSPO1: (cell type enhanced, 8.7 nCPM)
- S100A1: (cell type enhanced, 341.5 nCPM)
- SCGB1D2: (cell type enhanced, 891.7 nCPM)
- SCGB2A2: (group enriched, 3944.9 nCPM)
- SERPINE3: (cell type enhanced, 44.7 nCPM)
- SERTAD1: (cell type enhanced, 420.6 nCPM)
- SERTAD3: (cell type enhanced, 113.9 nCPM)
- SFRP1: (cell type enhanced, 1532.9 nCPM)
- SHISA2: (cell type enhanced, 16.7 nCPM)
- SLC12A2: (cell type enhanced, 601.9 nCPM)
- SLC28A3: (cell type enhanced, 49.2 nCPM)
- SLC5A6: (cell type enhanced, 78.2 nCPM)
- SLC6A14: (cell type enhanced, 74.6 nCPM)
- SNAI1: (cell type enhanced, 38.4 nCPM)
- SNCG: (cell type enhanced, 292.1 nCPM)
- SNORC: (cell type enriched, 947.1 nCPM)
- SOX10: (group enriched, 63.9 nCPM)
- SOX11: (cell type enhanced, 11.7 nCPM)
- SOX9: (cell type enhanced, 261.8 nCPM)
- SPHK1: (cell type enhanced, 104.4 nCPM)
- SPINK8: (cell type enhanced, 8.6 nCPM)
- SRF: (cell type enhanced, 68.8 nCPM)
- SYCE1L: (cell type enhanced, 167.9 nCPM)
- SYNM: (cell type enhanced, 126.6 nCPM)
- SYT12: (cell type enhanced, 19.4 nCPM)
- TACSTD2: (cell type enhanced, 1810.4 nCPM)
- TFAP2C: (cell type enhanced, 106.3 nCPM)
- TM4SF1: (cell type enhanced, 2209.3 nCPM)
- TM4SF18: (cell type enhanced, 24.3 nCPM)
- TMPRSS3: (cell type enhanced, 34.1 nCPM)
- TMSB15A: (cell type enhanced, 9.8 nCPM)
- TNFRSF12A (TNF receptor superfamily member 12A): (cell type enhanced, 295.5 nCPM)
- TRAF4: (cell type enhanced, 161.3 nCPM)
- TRPS1: (cell type enhanced, 1051.5 nCPM)
- TSLP: (cell type enhanced, 13.6 nCPM)
- UBE2S: (cell type enhanced, 296.6 nCPM)
- ULBP1: (cell type enhanced, 1.9 nCPM)
- VTCN1: (cell type enhanced, 100.6 nCPM)
- WEE1: (cell type enhanced, 258.2 nCPM)
- ZC3H12A (zinc finger CCCH-type containing 12A): (cell type enhanced, 222.6 nCPM)
- ZNF296: (cell type enhanced, 35.7 nCPM)
- ZNF488: (cell type enhanced, 6.9 nCPM)
- ZPLD1: (cell type enhanced, 19.5 nCPM)

Gene class: Elevated expression in Breast secretory cells (cell type)
